# TG(22:5(4Z,7Z,10Z,13Z,16Z)/20:3(5Z,8Z,11Z)/18:4(6Z,9Z,12Z,15Z))

Organism: Homo sapiens
Source: Harmonizome dataset HMDB Metabolites of Enzymes
Set type: metabolite
Association: protein-metabolite associations by manual literature curation
Measurement: association by literature curation

Genes (34):
APOA1 APOA4 APOA5 APOB APOC3 APOE CD36 CEL CES1 CETP CPT1A CPT1B CPT2 DGAT1 DGAT2 LIPA LIPC LIPE LIPF LIPG LPL MGLL MOGAT1 MOGAT2 MOGAT3
MTTP P4HB PLB1 PNLIP PNLIPRP1 PNLIPRP2 PNPLA3 PNPLA4 SLC27A1

Link: http://www.hmdb.ca/metabolites/HMDB55007
